Organism: Aspergillus nidulans FGSC A4
Source: Gene Ontology annotations
Aspect: molecular function
Evidence codes: IBA biological aspect of ancestor; IEA electronic annotation

Genes annotated directly (2):
- ANIA_05199 (methionine aminopeptidase MAP1): enables, IBA; IEA
- fpaI (putative methionine aminopeptidase, type I): enables, IBA; IEA

Genes annotated directly: enables, IBA (6):
- ANIA_01582 (M24 family metallopeptidase)
- ANIA_01638 (M1 family metallopeptidase)
- ANIA_04282 (M1 family metallopeptidase)
- ANIA_06641 (uncharacterized protein)
- ANIA_10351 (M18 family aminopeptidase)
- ANIA_11070 (M18 family aminopeptidase)

Genes annotated directly: enables, IEA (6):
- ampp (aminopeptidase P)
- AN0369
- AN0832
- AN4404
- ANIA_01780 (aminopeptidase)
- pepP

GO term: metalloaminopeptidase activity
Catalysis of the hydrolysis of a single N-terminal amino acid residue from a polypeptide chain by a mechanism in which water acts as a nucleophile, one or two metal ions hold the water molecule in place, and charged amino acid side chains are ligands for the metal ions.
Identifier: GO:0070006
Parent terms: is a aminopeptidase activity; is a metalloexopeptidase activity
